Organism: Homo sapiens
Source: Enrichr library Rummagene signatures
Set type: gene sets mined from supplementary tables of open-access papers
Resource: https://rummagene.com/

Labelled up (67):
ZBTB21, RAB21, ZNF385B, ACTN2, FOS, HNRNPH1, TRAFD1, MXD1, ST3GAL6, PRDM2, MYL12A, TMED5, SLC4A7, DNAJB5, DNMBP, FILIP1, ARRDC4, NT5C2, LYAR, LYPLAL1, HOMER2, HEY1, CSRP3, JAK2, WEE1,
CSRNP2, RASAL2, MUSTN1, PLCXD1, IRS2, ESRRG, GOLIM4, EGLN1, IER3, DUSP6, LMCD1, HSPA1L, MIDN, SIRT1, SLMAP, RNF38, ARID5B, APBB2, GAREM1, HDAC9, ZNF326, CRYAB, SEMA6D, MYL12B, ANKRD13A,
NAA15, GCLM, FBXW7, FBXO3, BLOC1S6, SERTAD1, PTGER4, PPM1B, PAQR9, FRMD3, EIF4G2, SLC9A1, RSPO3, ABI1, CHD1, USP12, PDE12

Set: PMC6503873-aging-11-101904-s002.xlsx-CON Vs ECC O-Unique ECC Up-Regulated
Study: PMC6503873
